Organism: Homo sapiens
Source: Gene Ontology annotations
Aspect: molecular function
Evidence codes: IBA biological aspect of ancestor; IDA direct assay; IEA electronic annotation; IMP mutant phenotype; ISS sequence or structural similarity; NAS non-traceable author statement; TAS traceable author statement

Genes annotated directly (6):
- EHMT2: enables, ISS; IEA
- JARID2 (jumonji and AT-rich interaction domain containing 2): contributes to, ISS; IEA
- EHMT1: enables, ISS
- NSD3 (nuclear receptor binding SET domain protein 3): enables, IEA
- EZH2 (enhancer of zeste 2 polycomb repressive complex 2 subunit): enables, IDA PMID:15385962; TAS; IEA; IBA
- EZH1 (enhancer of zeste 1 polycomb repressive complex 2 subunit): enables, IMP PMID:33514705; IEA; IBA

Complexes and other annotated entities (28):
- Polycomb repressive complex 2.1, EZH2-RBBP4-PCL2-EPOP variant: enables, NAS PMID:35800061
- Polycomb repressive complex 2.1, EZH1-RBBP4-PCL1-EPOP variant: enables, NAS PMID:35800061
- Polycomb repressive complex 2.1, EZH1-RBBP4-PCL2-EPOP variant: enables, NAS PMID:35800061
- Polycomb repressive complex 2.1, EZH1-RBBP7-PCL3-EPOP variant: enables, NAS PMID:35800061
- Polycomb repressive complex 2.1, EZH2-RBBP4-PCL2-PALI1 variant: enables, NAS PMID:35800061
- Polycomb repressive complex 2.1,EZH2-RBBP7-PCL3-PALI1 variant: enables, NAS PMID:35800061
- Polycomb repressive complex 2.2, EZH2-RBBP4 variant: enables, NAS PMID:29348366
- Polycomb repressive complex 2.2, EZH1-RBBP4 variant: enables, NAS PMID:33514705
- Polycomb repressive complex 2.1,EZH2-RBBP7-PCL2-PALI1 variant: enables, NAS PMID:35800061
- Polycomb repressive complex 2.1, EZH1-RBBP7-PCL3-PALI1 variant: enables, NAS PMID:35800061
- Polycomb repressive complex 2.1, EZH2-RBBP7-PCL1-PALI1 variant: enables, NAS PMID:35800061
- Polycomb repressive complex 2.1, EZH2-RBBP4-PCL1-EPOP variant: enables, NAS PMID:35800061
- Polycomb repressive complex 2.1, EZH1-RBBP7-PCL2-PALI1 variant: enables, NAS PMID:35800061
- Polycomb repressive complex 2.1,EZH2-RBBP4-PCL3-PALI1 variant: enables, NAS PMID:35800061
- Polycomb repressive complex 2.1, EZH1-RBBP4-PCL2-PALI1 variant: enables, NAS PMID:35800061
- Polycomb repressive complex 2.1, EZH2-RBBP7-PCL2-EPOP variant: enables, NAS PMID:35800061
- Polycomb repressive complex 2.1, EZH2-RBBP4-PCL3-EPOP variant: enables, NAS PMID:35800061
- Polycomb repressive complex 2.1, EZH2-RBBP4-PCL1-PALI1 variant: enables, NAS PMID:35800061
- Polycomb repressive complex 2.1, EZH1-RBBP7-PCL2-EPOP variant: enables, NAS PMID:35800061
- Polycomb repressive complex 2.2, EZH1-RBBP7 variant: enables, NAS PMID:33514705
- Polycomb repressive complex 2.1, EZH1-RBBP4-PCL3-PALI1 variant: enables, NAS PMID:35800061
- Polycomb repressive complex 2.1, EZH1-RBBP7-PCL1-EPOP variant: enables, NAS PMID:35800061
- Polycomb repressive complex 2.2, EZH2-RBBP7 variant: enables, NAS PMID:29348366
- Polycomb repressive complex 2.1, EZH1-RBBP7-PCL1-PALI1 variant: enables, NAS PMID:35800061
- Polycomb repressive complex 2.1, EZH1-RBBP4-PCL1-PALI1 variant: enables, NAS PMID:35800061
- Polycomb repressive complex 2.1, EZH2-RBBP7-PCL1-EPOP variant: enables, NAS PMID:35800061
- Polycomb repressive complex 2.1, EZH2-RBBP7-PCL3-EPOP variant: enables, NAS PMID:35800061
- Polycomb repressive complex 2.1, EZH1-RBBP4-PCL3-EPOP variant: enables, NAS PMID:35800061

GO term: histone H3K27 methyltransferase activity
Catalysis of the reaction: S-adenosyl-L-methionine + histone H3 L-lysine (position 27) = S-adenosyl-L-homocysteine + histone H3 N6-methyl-L-lysine (position 27). This reaction is the addition of a methyl group to the lysine residue at position 27 of the histone H3 protein.
Identifier: GO:0046976
Synonyms: histone H3K27 methylase activity; histone lysine N-methyltransferase activity (H3-K27 specific); histone methylase activity (H3-K27 specific); histone methylase activity (H3-K56 specific); histone methyltransferase activity (H3-K27 specific); histone-H3K27 methyltransferase activity
Parent terms: is a protein-lysine N-methyltransferase activity; is a histone H3 methyltransferase activity
Child terms with annotated genes: histone H3K27 trimethyltransferase activity (3); histone H3K27 dimethyltransferase activity (1)
